Ganglioside GT1b (d18:1/18:1(9Z))
Homo sapiens, Harmonizome dataset HMDB Metabolites of Enzymes

Link: http://www.hmdb.ca/metabolites/HMDB11982
Set type: metabolite
Association: protein-metabolite associations by manual literature curation
Measurement: association by literature curation

Genes (39):
- GBGT1 (globoside alpha-1,3-N-acetylgalactosaminyltransferase 1 (FORS blood group))
- GPAA1 (glycosylphosphatidylinositol anchor attachment 1)
- PIGW (phosphatidylinositol glycan anchor biosynthesis class W)
- PIGL (phosphatidylinositol glycan anchor biosynthesis class L)
- GBA2 (glucosylceramidase beta 2)
- PIGQ (phosphatidylinositol glycan anchor biosynthesis class Q)
- PLEKHA8P1 (pleckstrin homology domain containing A8 pseudogene 1)
- NPC2 (NPC intracellular cholesterol transporter 2)
- B3GALT5 (beta-1,3-galactosyltransferase 5)
- CD1E (CD1e molecule)
- B3GNT5 (UDP-GlcNAc:betaGal beta-1,3-N-acetylglucosaminyltransferase 5)
- PIGV (phosphatidylinositol glycan anchor biosynthesis class V)
- CD1A (CD1a molecule)
- PIGU (phosphatidylinositol glycan anchor biosynthesis class U)
- PIGG (phosphatidylinositol glycan anchor biosynthesis class G (EMM blood group))
- PIGZ (phosphatidylinositol glycan anchor biosynthesis class Z (Gwada blood group))
- PIGF (phosphatidylinositol glycan anchor biosynthesis class F)
- CD1C (CD1c molecule)
- PIGC (phosphatidylinositol glycan anchor biosynthesis class C)
- PIGA (phosphatidylinositol glycan anchor biosynthesis class A)
- CD1B (CD1b molecule)
- PIGB (phosphatidylinositol glycan anchor biosynthesis class B)
- PIGH (phosphatidylinositol glycan anchor biosynthesis class H)
- GLTPD2 (glycolipid transfer protein domain containing 2)
- LBP (lipopolysaccharide binding protein)
- PIGY (phosphatidylinositol glycan anchor biosynthesis class Y)
- CPTP (ceramide-1-phosphate transfer protein)
- PIGP (phosphatidylinositol glycan anchor biosynthesis class P)
- PIGX (phosphatidylinositol glycan anchor biosynthesis class X)
- PIGO (phosphatidylinositol glycan anchor biosynthesis class O)
- PIGS (phosphatidylinositol glycan anchor biosynthesis class S)
- GLTP (glycolipid transfer protein)
- PIGN (phosphatidylinositol glycan anchor biosynthesis class N)
- CD1D (CD1d molecule)
- PLEKHA8 (pleckstrin homology domain containing A8)
- PIGM (phosphatidylinositol glycan anchor biosynthesis class M)
- PIGT (phosphatidylinositol glycan anchor biosynthesis class T)
- GM2A (ganglioside GM2 activator)
- PIGK (phosphatidylinositol glycan anchor biosynthesis class K)
